Organism: Homo sapiens
Source: Enrichr library Rare Diseases AutoRIF ARCHS4 Predictions
Set type: genes associated with a disease
Resource: https://amp.pharm.mssm.edu/geneshot/

Genes (200):
A1CF, ABCA5, ABCC8, ACVR1C, ADCYAP1, AKAIN1, ANO5, ANXA4, ANXA7, ARFGEF3, ARHGAP1, BMP5, C2CD4A, C2CD4B, CADPS, CARMIL1, CASR, CBX6, CD99, CFC1, CFC1B, CHDH, CHGB, CHP1, CHST9,
CIROZ, CNTN4, CPE, CPEB4, CRYBA2, CSNK1A1, CYP4V2, CYSTM1, DEPP1, DNAJC12, DNAJC3, DYNLT3, EDN3, EGR1, ELAPOR1, ELL2, ENPP2, ENPP5, ENTPD3, EPB41L4B, EPHX2, ERICH5, ERLN, ERO1B, F10,
FAM174B, FAM3B, FAM47E-STBD1, FAM76A, FNIP1, FXYD2, FXYD6-FXYD2, G6PC2, GAD2, GC, GCG, GCH1, GCK, GCNT4, GLP1R, GLRA1, GNAS, GOLT1A, GPX3, HADH, HEPACAM2, HMGCLL1, HNF4A, HSD17B14, IAPP,
ICA1, INS, INS-IGF2, ISL1, KCNK16, KCNK3, KCNMB2, LMBRD1, MAFA, MAFB, MAN1A1, MARVELD2, MIA2, MIER1, MLXIPL, MNX1, MOB1B, MRAP2, MRLN, MYO3A, NAA20, NEUROD1, NKX2-2, NPTX2, NR0B1,
NR0B2, OCLN, PALS2, PAM, PAPSS2, PARM1, PARVB, PCBD1, PCSK1, PCSK2, PDX1, PEMT, PFKFB2, PGRMC2, PHKG1, PLCXD3, PNPO, PPM1H, PRELID3B, PRXL2C, PTEN, PTPN3, PTPRN, PTPRN2, QPCT,
RAB21, RAB33B, RAB3B, RBP4, RCAN3, REEP3, RFX6, RGPD5, RIMBP2, RIN2, RNASEK, RNF128, RP11-385J1.3, RP11-407N17.3, RPH3AL, RRAGD, SAMD12, SAR1B, SCG2, SCG3, SCG5, SCGB2A1, SCGN, SEC11C, SEC22B,
SGPP2, SHISAL2B, SLC16A12, SLC25A34, SLC29A4, SLC30A8, SLC38A4, SLC41A2, SLC7A2, SLC7A8, SMIM22, SMPDL3A, SRPRB, SSR1, SSR4, SSTR3, STRN3, SUSD6, SYNGR4, SYT14, SYT7, TBC1D24, TENT5A, THAP5, TM4SF4,
TMED4, TMED6, TMEM176A, TMEM176B, TMEM236, TMEM263, TMEM37, TMEM59, TMEM61, TMOD1, TOM1L1, TPD52, TSPYL1, TTC22, TTC39A, TTR, TVP23B, UCN3, UNC5CL, USH1C, USP2, WFS1, WNT4, YPEL2, ZDHHC2

Gene set: Pancreatic beta cell agenesis with neonatal diabetes mellitus
